Organism: Candida albicans SC5314
Source: Gene Ontology annotations
Aspect: biological process
Evidence codes: IBA biological aspect of ancestor; IEA electronic annotation

Genes annotated directly (1):
- SPO22 (Spo22p): acts upstream of or within, IEA

Genes annotated directly: involved in, IBA (6):
NDT80, REP1, RFA1, RON1, SPC97, SPC98

Further genes annotated to more specific terms (77):
- PPH21 (phosphoprotein phosphatase 2A catalytic subunit)
- SEC8 (exocyst subunit)
- SPO11 (Spo11p)
- RAD1 (ssDNA endodeoxyribonuclease)
- BUB1 (protein kinase)
- CDC47 (DNA replication licensing factor MCM7)
- CAALFM_C205900WA (SUMO ligase)
- TPD3 (protein phosphatase 2A structural subunit)
- RAD50 (MRX complex DNA-binding subunit)
- ESP1 (separase)
- CDC54 (MCM DNA helicase complex subunit)
- CAALFM_C113690CA (SNAP receptor)
- MCM3 (MCM DNA helicase complex subunit)
- PGA4 (1,3-beta-glucanosyltransferase)
- TUB4 (gamma-tubulin)
- CAALFM_C304040WA (uncharacterized protein)
- CDC46 (MCM DNA helicase complex subunit)
- RDH54 (DNA-dependent ATPase)
- CAALFM_CR04020CA (centrin)
- IPL1 (aurora kinase)
- STU2
- CDC5 (polo kinase)
- CAALFM_CR01790CA (MutS family protein)
- CAALFM_CR10180WA (uncharacterized protein)
- YCS4 (condensin subunit)
- MPH1 (3'-5' DNA helicase)
- RAD53 (serine/threonine/tyrosine protein kinase)
- YPT31 (Rab family GTPase)
- IME2 (protein kinase)
- MAD2 (spindle checkpoint protein)
- HTA1 (Hta1p)
- HSE1 (ESCRT-0 subunit protein)
- CAALFM_C406150CA (uncharacterized protein)
- TOP2 (DNA topoisomerase 2)
- VPS34 (phosphatidylinositol 3-kinase)
- MEC3 (Mec3p)
- HRR25 (serine/threonine protein kinase)
- VPS27 (ESCRT-0 subunit protein)
- CAALFM_C207530CA (serine/threonine protein kinase)
- CAALFM_C101180CA (uncharacterized protein)
- CMD1 (calmodulin)
- MRE11 (MRX complex nuclease subunit)
- CDC10 (septin)
- CDC28 (cyclin-dependent serine/threonine-protein kinase)
- MCM2 (MCM DNA helicase complex subunit)
- MSH3 (mismatch repair protein)
- VPS17 (retromer subunit)
- TEL1 (DNA-binding protein kinase)
- RAD51 (recombinase)
- PHHB (4a-hydroxytetrahydrobiopterin dehydratase)
- NTH1 (alpha,alpha-trehalase NTH1)
- CSM1
- SSO2 (syntaxin)
- SEC14 (phosphatidylinositol/phosphatidylcholine transfer protein)
- CAALFM_C402820WA (MutS family protein)
- CAALFM_C111250WA (microtubule-binding protein)
- TPS1 (alpha,alpha-trehalose-phosphate synthase (UDP-forming) TPS1)
- SKP1 (SCF ubiquitin ligase subunit)
- CAALFM_C600770CA (uncharacterized protein)
- RAD57 (putative DNA-dependent ATPase)
- DLH1 (recombinase)
- PDS5 (Pds5p)
- MCM6 (MCM DNA helicase complex subunit)
- POL2 (DNA polymerase epsilon catalytic subunit)
- CAALFM_C600540WA (uncharacterized protein)
- CAALFM_C406650WA (sorting nexin 1)
- CAALFM_C504790CA (uncharacterized protein)
- NUF2 (kinetochore-associated Ndc80 complex subunit)
- CDA2 (chitin deacetylase)
- HYS2 (DNA-directed DNA polymerase delta subunit)
- CAALFM_C112840WA (uncharacterized protein)
- CLB2 (B-type cyclin)
- RAD54 (DNA-dependent ATPase)
- MPS1 (serine/threonine/tyrosine protein kinase)
- CAALFM_CR02680WA (kinetochore-associated Ndc80 complex subunit)
- MEC1 (protein kinase)
- KAR3 (Kar3p)

GO term: meiotic cell cycle
Progression through the phases of the meiotic cell cycle, in which canonically a cell replicates to produce four offspring with half the chromosomal content of the progenitor cell via two nuclear divisions.
Identifier: GO:0051321
Parent terms: is a cell cycle; is a reproductive process; part of sexual reproduction
Child terms with annotated genes: sexual sporulation (17); meiotic cell cycle process (78)
